N-acylmannosamine kinase activity
Xenopus tropicalis, Gene Ontology annotations

Catalysis of the reaction: ATP + N-acyl-D-mannosamine = ADP + N-acyl-D-mannosamine 6-phosphate.

Identifier: GO:0009384
Parent terms: is a phosphotransferase activity, alcohol group as acceptor; is a carbohydrate kinase activity
Aspect: molecular function
Evidence codes: IBA biological aspect of ancestor; IEA electronic annotation

Genes annotated directly (1):
- gne (glucosamine (UDP-N-acetyl)-2-epimerase/N-acetylmannosamine kinase): enables, IEA; IBA
